Transcription factor: PHF1 (PHD finger protein 1)
Species: Homo sapiens
Database: ChEA3 tissue library, urinary
Content: genes co-expressed with the factor in samples of this tissue

Co-expressed genes (300):
LRCH4, SLC22A17, RARA, DTX3, PER1, SPSB3, APBB3, DMPK, CRTC1, UBALD1, ERF, SPPL2B, MYO15B, PTMS, YJU2B, RING1, MATCAP1, NXF1, TSPOAP1, CHKB, ZSCAN18, LCAT, PCED1A, NPEPL1, ULK1,
NAB2, HOXD9, ATN1, MIB2, HEXD, RAB11B, PAX2, CLASRP, TMEM259, LENG8, JUND, ATG4B, FAM193B, PPP1R12C, AC009336.19, TAF1C, GABBR1, PTOV1, HIP1R, SLC25A29, SYNGAP1, SMARCD3, LAG3, LTBP3, FGF17,
AGER, CCDC154, DLG4, TNS2, ADAMTS10, RHPN1, SEMA6C, WASH2P, WHRN, DENND6B, FIZ1, EBF4, RTL5, AKAP8L, MAN2C1, HOXD4, PLA2G6, SLC39A13, EGFL8, SCX, RXRB, SIRT3, HDAC5, USP20, SH2B1,
HOXC10, CDK10, SDR39U1, MAP1LC3A, ZNF76, CASP9, SRF, REC8, GRIK5, MBD6, INAFM1, ARHGAP33, ZDHHC1, GIGYF1, ZNF467, IZUMO4, ACADVL, SEMA3B, BCAM, SHC2, CDK9, ZSCAN1, TBKBP1, C20orf96, WASH7P,
PRRT2, SCNN1D, SIX5, HDAC6, CRELD1, ARAF, B4GALNT4, TBC1D17, RNF44, CLCN7, PCGF2, CLSTN3, VASN, TESK1, PRSS50, CPAMD8, WASH3P, ST6GALNAC4P1, SNRNP70, TAMALIN, KDM6B, PIGQ, FLOT1, ARID5A, ABTB1,
ANO8, MAP2K7, PALM, NOXA1, TRABD2B, SLC25A25, FHIP2B, INPPL1, ABCA2, ATXN7L2, RHOT2, PCBP4, PILRB, ARHGAP4, FAM156B, PACS2, NLGN2, NR4A1, NFATC4, SSBP4, CTSF, RUSF1, PABPN1, LRRC75B, WBP1,
PRPF40B, PCIF1, COL9A2, ZBTB46, FBN3, HOXC6, RFX1, INTS15, CACNA1H, PCDHGC3, DTX1, OXER1, HOXB5, RFNG, CRIP2, MT-ND1, ARHGEF17, TSPYL2, CASKIN2, DXO, RP5-1187M17.10, FO538757.1, GLIS2, EVL, MIDN,
SELENOO, PLA2G4B, TMEM178A, GPR108, CDK5RAP3, NPIPB11, RP11-231C14.4, ADAMTS13, UCKL1, MXD4, IQCN, QTRT1, GBA2, GDI1, NINL, MGRN1, EXD3, PLEKHA4, USF2, TSC2, CDH24, NPR2, AL513523.1, AL513523.2, WDR13,
VEGFB, MAPK8IP1, NHERF2, CENPT, COL11A2, MAMDC4, ZFYVE27, CTDSP1, SSBP3, CROCC, VAMP2, SYVN1, RGL2, LDB1, CYTH2, CRTC2, BGLAP, ZNF821, SOCS5P2, GPR173, SIN3B, TCEA2, EPOR, MAFK, PTP4A3,
CRY2, PLEKHG2, GAL3ST3, NAXD, HOXC5, CYCSP28, MICAL1, ACTR1B, NFKB2, PIP5K1C, EFEMP2, ZFP36, UBXN6, TMEM94, IL11RA, DDAH2, VPS28, UBXN11, CDK11A, KIF12, PNPLA7, CCS, FHIP1B, CALCOCO1, MEF2D,
GGT7, ADGRL1, PNKP, OBSL1, ZNF580, CCDC92, ATAT1, MAPK8IP3, RGL3, GALT, MOB2, GNG7, TUBG2, CUEDC1, TMEM88, RELB, ZNF358, FCGRT, RP11-213G2.5, ZMIZ2, LAMB2, HOXB6, PLVAP, MST1, MMP23B,
AHDC1, ZER1, PGAP3, AKAP17A, NUAK2, ZNF692, MTMR9LP, PITPNM2, SPACA6, ACAP3, MLLT6, ELFN1, ZNF513, XAB2, PHC2, BCL3, PCSK4, MED25, BOC, FBRSL1, KLC4, TNFRSF25, HOXC4, RERE, CYP2D6
